Organism: Homo sapiens
Source: ChEA3 tissue library, breast
Content: genes co-expressed with the factor in samples of this tissue

Co-expressed genes (300):
LPP, TNRC6B, ARID1B, ZNF333, CFLAR, MYO9A, PIAS2, ZNF264, SZT2, TCF4, CACNA1A, N4BP2L2, PPP1R12B, PCNX2, HLA-DQA1, BAZ2B, SYCP3, KCNC4, AGO3, ST8SIA1, ZNF506, TRIM56, SDC3, AKAP13, ALG14,
SFT2D2, GK5, RREB1, AAK1, ZNF154, ZEB2, STARD9, GARRE1, SYNE2, ITPR2, LMO3, ATXN3, ZNF70, SUZ12P1, PGBD4, RAD54L2, COLEC12, SLC30A7, FILIP1, FARP1, HOOK3, SULT1A1, ZC3H6, DCLRE1C, CACNA1C,
MPV17L, RP11-1023L17.1, NOPCHAP1, UTRN, ZNF26, TRIM38, GANC, CHST12, ZNF562, INTS6, LRRC37A, SLC35E3, GPLD1, TRIM72, HMGN1P14, YIPF4, ZNF546, WTIP, ZNF37BP, SPDYE16, HAUS5, PLEKHH2, RPAP2, NPIPB4, ANKRD36C,
SYNE1, RGMA, GBP1P1, GPR35, SMARCA2, ZNF292, ABCA6, ZNF268, ZNF280D, SRSF4, RUNX1T1, EMX2, KCNMB1, SLC27A1, SCUBE1, HACE1, GABPB2, ODF2L, MDM4, INTU, SHPRH, NHLRC2, AHDC1, ZNF397, ZNF66,
FAM76A, COL27A1, POLR2J3, GTF2IRD2, FRY, MAML2, ZNF521, RPS3AP46, FTO, PLEKHA5, RPL32P3, OPA3, PHACTR4, HNRNPA1P54, PRELP, LRIG2, PPM1N, SFI1, EP400P1, NFIA, RBMS3, SRGAP1, CELF5, PAK3, PHC3,
BRD10, DIP2C-AS1, SH3BP2, GCC2, AC008686.1, PCDHB1, RP11-124L9.2, SPATA17, L3MBTL4, KMT2E, ATP9B, ABI2, SFMBT2, ABCA9, TTC39C, GCM1, ZNF621, ORAI2, MTRFR, BMS1P1, FRK, PER2, SLC30A4, SP100, HIF3A,
REL, ZNF462, ATRX, ANKRD36BP2, PPIL6, CELF4, CNKSR2, KALRN, ITGA9, MIPOL1, LRRC4C, IGF1, ATM, SETBP1, EZH1, TRAPPC12, DCHS1, CNTLN, CBX7, TRMT9B, ETV6, DMD, SMAD2, CCDC180, OPRK1,
ASB3, CSPG4P12, ABC7-42418200C9.1, DENND3, ZNF891, ASH1L, DNASE1, RP11-113I24.1, RPS6KA5, RASA4, NKTR, GDPGP1, POU2F1, SLC3A1, MACF1, TIGD1, DAPK2, NPHP3, SERAC1, TECPR1, GFOD1, MTHFD2P1, ARID5B, SSPN, ZNF688,
CNR2, KLLN, HEMK1, RNASEH2B, SYT14, RP11-568K15.1, NFIC, LRRC37A2, PCSK7, ADAM32, PTGIR, CDKL1, EFR3B, ST3GAL2, REV3L, KPNA5, ZNF469, C1RL, KANSL1, FAM241A, ANKRD36, GNG7, FOXP2, INO80D, PEAK1,
ZNF37A, SLFN12L, ITPKB, ERCC4, ANKS1B, NCOR1, UACA, SCRG1, CCDC144BP, H6PD, DMAC2L, CPM, CD3G, AC091493.1, TNRC6C, GPALPP1, CIITA, AP000347.2, PCBD2, FAM107A, KIAA1614, RAB2B, SLC25A48, ADCY2, ASPA,
VAMP2, WDPCP, ANKRD36B, CHD9, CEBPZOS, MBD5, PLEKHG1, ELAVL3, XPNPEP3, POLR1HASP, TRIOBP, CCDC144A, CHD2, HTATSF1P1, ZNF445, ARHGEF40, DNMT3A, TPTEP1, CDKL5, CICP14, RNF125, MYO3B, ALPK1, CRTC3, RP5-994D16.11,
AKAP9, ARHGEF9, PHLDB1, DCUN1D3, RP3-449O17.1, RP11-504P24.3, ZNF814, XAF1, BLOC1S6, TRIM22, CSF2RA, ZNF414, ZNF500, ENOSF1, FMNL3, NIFKP4, RABL2A, CLIP1, ASTN2, PTPRB, EMCN, LRCH3, ZNF33A, PDGFA, DENND2B

Transcription factor: ZBTB20 (zinc finger and BTB domain containing 20)
